Organism: Rattus norvegicus
Source: Gene Ontology annotations
Aspect: cellular component
Evidence codes: IBA biological aspect of ancestor; ISO sequence orthology

Genes annotated directly (2):
- Rnh1 (ribonuclease/angiogenin inhibitor 1): part of, IBA; ISO
- Ang (angiogenin): part of, ISO

GO term: angiogenin-PRI complex
A stable heterodimer of angiogenin and placental ribonuclease inhibitor; interaction between angiogenin and PRI prevents angiogenin binding to its receptor to stimulate angiogenesis.
Identifier: GO:0032311
Synonyms: angiogenin-placental ribonuclease inhibitor complex
Parent terms: is a extracellular protein-containing complex
